Gene set: PMC3607113-jmedgenet-2012-101270-s2.pdf-22-TTN TTN
Species: Homo sapiens
Database: Enrichr library Rummagene kinases
Study: PMC3607113
Set type: gene sets mined from supplementary tables of open-access papers
Resource: https://rummagene.com/

Genes (15):
ANK2, CASQ2, DES, DSC2, DSG2, DSP, KCNQ1, LDB3, MYBPC3, MYH7, PKP2, PKP4, RBM20, TNNT2, TTN
